Gene list: AMPA glutamate receptor complex (GO:0032281)
Species: Caenorhabditis elegans
Database: WormEnrichr library GO Cellular Component AutoRIF
Set type: genes linked to the term through PubMed papers that mention both

Genes (18):
- vps-35 (Vacuolar protein sorting-associated protein 35)
- usp-46 (Ubiquitin carboxyl-terminal hydrolase 46)
- glr-1 (Glutamate receptor 1)
- npr-9 (Galanin-like G-protein coupled receptor npr-9)
- wdr-20 (WD repeat-containing protein 20 homolog;WD_REPEATS_REGION domain-containing protein)
- lin-10 (Protein lin-10)
- nlp-1 (Neuropeptide-like protein 1)
- glr-5 (GLutamate Receptor family (AMPA))
- wdr-48 (WD repeat-containing protein 48 homolog)
- sol-1 (Suppressor of lurcher protein 1)
- rab-6.2 (Ras-related protein rab-6.2)
- npr-18 (Neuropeptide receptor 18)
- apa-2 (AP-2 complex subunit alpha)
- glr-2 (Glutamate receptor 2)
- rme-8 (J domain-containing protein)
- nlp-9 (Neuropeptide-Like Protein)
- nmr-1 (LITAF domain-containing protein)
- snx-1 (PX domain-containing protein)
